Organism: Drosophila melanogaster
Source: Gene Ontology annotations
Aspect: biological process
Evidence codes: IBA biological aspect of ancestor; IDA direct assay; IGI genetic interaction; IMP mutant phenotype

Genes annotated directly (8):
- trol (terribly reduced optic lobes): involved in, IGI with htl, pyr, ths (part of larval lymph gland hemocyte differentiation) PMID:23603494
- mir-276a (mir-276a stem loop): involved in, IGI with htl PMID:40072096
- vap (vacuolar peduncle): involved in, IGI with htl, btl PMID:10022880; IGI with htl PMID:15030317
- sty (sprouty): involved in, IMP PMID:10457022; IGI with bnl PMID:16481357; IGI with bnl PMID:9458049; IMP PMID:9458049; 1 more
- Sulf1 (Sulfated): involved in, IBA
- Mmp2 (Matrix metalloproteinase 2): involved in, IDA (part of open tracheal system development) PMID:20152186
- Ptp10D (Protein tyrosine phosphatase 10D): involved in, IGI with Ptp4E PMID:23213447
- Ptp4E (Protein tyrosine phosphatase 4E): involved in, IGI with Ptp10D PMID:23213447

GO term: negative regulation of fibroblast growth factor receptor signaling pathway
Any process that stops, prevents, or reduces the frequency, rate or extent of fibroblast growth factor receptor signaling pathway activity.
Identifier: GO:0040037
Synonyms: down regulation of fibroblast growth factor receptor signaling pathway; down-regulation of fibroblast growth factor receptor signaling pathway; downregulation of fibroblast growth factor receptor signaling pathway; negative regulation of FGF receptor signaling pathway; negative regulation of FGF receptor signalling pathway; negative regulation of FGFR signaling pathway
Parent terms: is a negative regulation of signal transduction; is a regulation of fibroblast growth factor receptor signaling pathway; is a negative regulation of cellular response to growth factor stimulus
Regulates: negatively regulates fibroblast growth factor receptor signaling pathway
